lanosterol synthase activity
Xenopus tropicalis, Gene Ontology annotations

Catalysis of the reaction: (S)-2,3-epoxysqualene = lanosterol. This is a cyclization reaction that forms the sterol nucleus.

Identifier: GO:0000250
Synonyms: 2,3-epoxysqualene-lanosterol cyclase activity; OSC; oxidosqualene-lanosterol cyclase activity; oxidosqualene:lanosterol cyclase activity
Parent terms: is a oxidosqualene cyclase activity
Aspect: molecular function
Evidence codes: IBA biological aspect of ancestor; IEA electronic annotation

Genes annotated directly (1):
- lss (lanosterol synthase (2,3-oxidosqualene-lanosterol cyclase)): enables, IEA; IBA
